Organism: Homo sapiens
Source: Harmonizome dataset PFOCR Pathway Figure Associations 2023
Set type: pathway

Genes (9):
- BMP3 (bone morphogenetic protein 3)
- BMPR2 (bone morphogenetic protein receptor type 2)
- DAXX (death domain associated protein)
- IFNG (interferon gamma)
- NODAL (nodal growth differentiation factor)
- SMAD4 (SMAD family member 4)
- SP1 (Sp1 transcription factor)
- THBS1 (thrombospondin 1)
- TNF (tumor necrosis factor)

Gene list: PMC3103528__F5
Inhibitory Actions of Anti-Müllerian Hormone (AMH) on Ovarian Primordial Follicle Assembly (Pathway Figure Optical Character Recognition, )
Study: PMC3103528
Link: https://pfocr.wikipathways.org/figures/PMC3103528__F5.html
